# L-tyrosine catabolic process

Organism: Arabidopsis thaliana
Source: Gene Ontology annotations
Aspect: biological process
Evidence codes: IBA biological aspect of ancestor; IDA direct assay; IEA electronic annotation; IGI genetic interaction

The chemical reactions and pathways resulting in the breakdown of L-tyrosine.

Genes annotated directly (4):
- AT1G12050 (fumarylacetoacetase): acts upstream of or within, IGI with HGO PMID:23743712 | involved in, IBA; IEA
- AT5G36160 (Tyrosine transaminase family protein): acts upstream of or within, IDA PMID:27726859 | involved in, IBA
- HGO (homogentisate 1,2-dioxygenase): acts upstream of or within, IGI with AT1G12050 PMID:23743712
- TAT7 (Tyrosine transaminase family protein): acts upstream of or within, IDA PMID:27726859 | involved in, IBA

Genes annotated directly: involved in, IBA (5):
AT4G28410, AT4G28420, PDS1, SUR1, TAT3

Identifier: GO:0006572
Synonyms: tyrosine breakdown; tyrosine catabolism; tyrosine degradation
Parent terms: is a amino acid catabolic process; is a aromatic amino acid catabolic process; is a proteinogenic amino acid catabolic process
